# disabling pansclerotic morphea

Organism: Danio rerio
Source: Alliance of Genome Resources disease annotations
Evidence codes: IEA electronic annotation

A localized scleroderma that is characterized by the rapid progression of deep cutaneous fibrosis or pansclerosis that involves the subcutaneous adipose tissue and, occasionally, the fascia, muscles, and bone.

Associated genes (1):
- stat4 (signal transducer and activator of transcription 4): implicated via orthology, IEA based on STAT4 (Hsa)

Identifier: DOID:0081373
Synonyms: disabling pansclerotic morphea of childhood; juvenile localized scleroderma
Parent terms: is a localized scleroderma
